# ppargc1b

Organism: Danio rerio
Source: FishEnrichr library GO Biological Process 2018
Set type: genes annotated to a Gene Ontology biological process

Genes (53):
- tp53bp1 (tumor protein p53 binding protein, 1)
- foxo4 (forkhead box O4)
- nfe2l2b (nfe2 like bZIP transcription factor 2b)
- mcrs1 (microspherule protein 1)
- tcf20 (transcription factor 20)
- hoxa3a (homeobox A3a)
- rai1 (retinoic acid induced 1)
- nfe2l1b (nfe2 like bZIP transcription factor 1b)
- nr1h5 (nuclear receptor subfamily 1, group H, member 5)
- med12 (mediator complex subunit 12)
- traf6 (TNF receptor-associated factor 6)
- kat2a (lysine acetyltransferase 2A)
- setd3 (SET domain containing 3, actin histidine methyltransferase)
- med16 (mediator complex subunit 16)
- si:ch73-109d9
- nfe2l1a (nfe2 like bZIP transcription factor 1a)
- zgc:110158 (zgc:110158)
- nfyc (nuclear transcription factor Y, gamma)
- wnt4 (wingless-type MMTV integration site family, member 4)
- mxtx1 (mix-type homeobox gene 1)
- ssbp3b (single stranded DNA binding protein 3b)
- tefa (TEF transcription factor, PAR bZIP family member a)
- med10 (mediator complex subunit 10)
- nr1h3 (nuclear receptor subfamily 1, group H, member 3)
- camta2 (calmodulin binding transcription activator 2)
- stat5a (signal transducer and activator of transcription 5a)
- atxn7l3a (ataxin 7 like 3a)
- pparab (peroxisome proliferator-activated receptor alpha b)
- nfe2l2a (nfe2 like bZIP transcription factor 2a)
- rela (RELA proto-oncogene, NF-kB subunit a)
- cxxc1a (CXXC finger protein 1a)
- mef2d (myocyte enhancer factor 2d)
- nr1h4 (nuclear receptor subfamily 1, group H, member 4)
- npas1 (neuronal PAS domain protein 1)
- hif1al2 (hypoxia inducible factor 1 subunit alpha, like 2)
- bmal1a (basic helix-loop-helix ARNT like 1a)
- nr1i2 (nuclear receptor subfamily 1, group I, member 2)
- dlx1a (distal-less homeobox 1a)
- sbno2a (strawberry notch homolog 2a)
- ssbp3a (single stranded DNA binding protein 3a)
- pparaa (peroxisome proliferator-activated receptor alpha a)
- tp53inp2a (tumor protein p53 inducible nuclear protein 2a)
- atad2 (ATPase family AAA domain containing 2)
- relb (RELB proto-oncogene, NF-kB subunit)
- hivep3a (HIVEP zinc finger 3a)
- tp53inp1 (tumor protein p53 inducible nuclear protein 1)
- heatr1 (HEAT repeat containing 1)
- ccnt1 (cyclin T1)
- tcf21 (transcription factor 21)
- drap1 (DR1 associated protein 1)
- LOC101884037 (uncharacterized LOC101884037)
- si:ch73-138e16
- si:dkey-94l16
